# neural tube closure

Organism: Homo sapiens
Source: Gene Ontology annotations
Aspect: biological process
Evidence codes: IBA biological aspect of ancestor; IEA electronic annotation; IMP mutant phenotype; ISS sequence or structural similarity; NAS non-traceable author statement

The last step in the formation of the neural tube, where the paired neural folds are brought together and fuse at the dorsal midline.

Genes annotated directly (8):
- FUZ (fuzzy planar cell polarity protein): involved in, IMP PMID:21840926; ISS
- BCL10 (BCL10 immune signaling adaptor): involved in, IEA; ISS PMID:11163238
- TRAF6 (TNF receptor associated factor 6): involved in, IEA
- SCRIB (scribble planar cell polarity protein): involved in, IMP PMID:22095531; IEA
- VASP (vasodilator stimulated phosphoprotein): involved in, IBA
- PRICKLE1 (prickle planar cell polarity protein 1): involved in, IMP PMID:21901791; IBA; IEA
- MTHFR (methylenetetrahydrofolate reductase): acts upstream of, IMP PMID:25855017; IMP PMID:29222906; NAS PMID:9349452
- RALA (RAS like proto-oncogene A): involved in, IEA

Genes annotated directly: involved in, ISS (13):
- IFT122 (intraflagellar transport 122)
- DVL2 (dishevelled segment polarity protein 2)
- LMO4 (LIM domain only 4)
- VANGL2 (VANGL planar cell polarity protein 2)
- SKI (SKI proto-oncogene)
- STIL (STIL centriolar assembly protein)
- CELSR1 (cadherin EGF LAG seven-pass G-type receptor 1)
- PAX2 (paired box 2)
- DLC1 (DLC1 Rho GTPase activating protein)
- TSC2 (TSC complex subunit 2)
- BBS4 (Bardet-Biedl syndrome 4)
- GRHL2 (grainyhead like transcription factor 2)
- COBL (cordon-bleu WH2 repeat protein)

Genes annotated directly: involved in, ISS; IEA (10):
- DEAF1 (DEAF1 transcription factor)
- GRHL3 (grainyhead like transcription factor 3)
- LRP2 (LDL receptor related protein 2)
- MTHFD1 (methylenetetrahydrofolate dehydrogenase, cyclohydrolase and formyltetrahydrofolate synthetase 1)
- MTHFD1L (methylenetetrahydrofolate dehydrogenase (NADP+ dependent) 1 like)
- PHACTR4 (phosphatase and actin regulator 4)
- PLXNB2 (plexin B2)
- SEMA4C (semaphorin 4C)
- TGFB1 (transforming growth factor beta 1)
- TGFB2 (transforming growth factor beta 2)

Further genes annotated to more specific terms (2):
FOLR1, KDM2B

Identifier: GO:0001843
Parent terms: is a tube closure; part of primary neural tube formation
Child terms with annotated genes: initiation of neural tube closure (1); anterior neural tube closure (1)
